# cholera

Organism: Rattus norvegicus
Source: Alliance of Genome Resources disease annotations
Evidence codes: IEA electronic annotation

A primary bacterial infectious disease that is described as an acute, diarrheal illness caused by infection of the intestine with the bacterium Vibrio cholerae, which is characterized by profuse watery diarrhea, vomiting, leg cramps, circulatory collapse and shock.

Associated genes (2):
- Mir155 (microRNA 155): marker via orthology, IEA based on MIR155 (Hsa)
- Duox2 (dual oxidase 2): marker via orthology, IEA based on DUOX2 (Hsa)

Identifier: DOID:1498
Synonyms: cholera due to Vibrio cholerae; choleras; cholera - Vibrio cholerae; Vibrio cholerae
Parent terms: is a primary bacterial infectious disease; is a Vibrio Infections
